abnormal circulating tyrosine level
Mus musculus, Mouse Genome Informatics, Mammalian Phenotype annotations of single-gene genotypes

aberrant concentration in the blood of tyrosine or 4-hydroxyphenylalanine, a non-essential amino acid with a polar side group present in most proteins and synthesized metabolically from phenylalanine; tyrosine is a precursor of melanin, catecholamines, and thyroid hormones

Identifier: MP:0013722
Parent terms: is a abnormal circulating amino acid level
Child terms with annotated genes: increased circulating tyrosine level (3); decreased circulating tyrosine level (4)

Genes whose perturbation gives this phenotype (1):
- Atp8a2 (ATPase, aminophospholipid transporter-like, class I, type 8A, member 2): Atp8a2<wl>/Atp8a2<wl> PMID:4388883

Further genes annotated to more specific terms (7):
Fah, Qtrt1, Cltrn, Hpd, Cebpa, Slc38a3, Pah
